x-linked disease
Homo sapiens, Harmonizome dataset DISEASES Text-mining Gene-Disease Association Evidence Scores

A monogenic disease that has_material_basis_in muations in genes on the X chromosome. (Human Disease Ontology, DOID_0050735)

Set type: disease
Association: gene-disease associations from automated text-mining of biomedical literature
Measurement: association by text-mining

Genes (682):
FMR1, WAS, OCRL, STS, TAFAZZIN, FXR2, RPS6KA3, SLC16A2, GRM5, AFF2, EFNB1, FXR1, F8, SPN, PORCN, INPP5A, KCNG1, CDC42, INPP5E, MED12, GLA, WIPF1, INPP5B, OTC, IDS,
ARSH, IKBKG, MAP1B, ADH5, SLC6A8, CLCN5, ST14, F9, GRM1, VCX3B, F5, NHS, LMAN1, VCX3A, MECP2, DNAJC19, DLG3, WASH7P, WASHC1, WASH6P, TMEM185A, NDP, OPHN1, AR, TBC1D3F,
TBC1D3, PRPS1, PHF6, DMD, FMR1-AS1, OPN1LW, FOXP3, PUDP, ATRX, CDS1, MCFD2, NRF1, ACTR2, VCX, GRIA1, ARHGAP1, VCX2, WASL, KCNT2, XG, DICER1, DTNA, NUFIP2, VCY1B, VCY,
NR0B1, F3, RAC1, RPS6KA1, RAC3, TBX22, CYFIP1, SH2D1A, HYDIN, FLG, OPN1MW2, WASF2, PJA1, AGO1, NDUFB11, AMER1, XK, ATG4C, BCOR, MSL3, OPN1MW, WDR45, NR1H4, FAAP100, CAPRIN1,
CGGBP1, CYFIP2, CASK, ARHGEF6, ATL1, ZNF41, FYN, GDI1, IGSF1, PCDH19, WIPF3, SERAC1, G6PD, BLTP1, FGD1, GOLPH3, AUH, UBL4A, GRB2, TRIP10, LIG3, PDHA1, SKP1, ARMCX2, ZNF81,
VWF, TDRD3, AVPR2, HCCS, GPC3, BDNF, SLC36A1, PLEK, IL1RAPL1, TSPAN7, GPC4, F7, NCKAP1L, PLP1, PFN1, FRA10AC1, NXF1, MTOR, NLGN3, AGO2, DNM2, COL4A5, CFP, SETD5, WASF1,
TEX28, TEX28P2, NOVA1, PQBP1, NXF2B, NXF2, RAB2B, AMPD1, SLCO1C1, CD4, CD40LG, MTFMT, PGK1, FLNA, FAAP24, ATP7A, CD79A, FTSJ1, TGM1, WHAMM, SLC7A3, HNRNPA2B1, TMEM70, FKBP15, SYNJ1,
RIT1, MSL2, MPP3, SUMF1, OPA3, USF2, FGD3, VASP, HOMER1, MBTPS2, HNRNPK, GLRA2, AMELX, GPHN, NR5A1, HPRT1, RBM10, SYNJ2, PFN4, SYTL4, SULT2A1, L1CAM, CD34, SLC16A10, MGAT5,
RASA2, PTER, KIF3C, INPPL1, NLGN4X, LAMP2, NAA15, KEL, SMARCE1, LCLAT1, TOP3B, GK, ZNF711, INPP5K, DACH2, INPP5D, DCLK2, HNRNPDL, ASPM, PFN2, AMELY, HDLBP, EFHC2, GOLGA5, ASIC2,
PHKA2, LMO2, PI16, HNRNPC, RGS4, LDB3, BAIAP2L1, TMOD2, CD99, BTAF1, MAOA, HAX1, SEMA3F, H3-7, DNAH8, PI4K2A, DMPK, PTPA, DNASE1L1, PSMD13, H3-3B, H3-3A, GOLGA4, JMY, PTPN12,
AKT1, ATP13A1, PTPRD, PTPN11, NEK4, GABRD, TTC7A, CEND1, DLGAP2, RAI2, SERPINA5, OFD1, GRIA2, KDM5C, CREB1, RANBP9, VPS35, ASTN2, BTK, COG4, FOS, RPS6, WASF3, RAB6A, EIF4E,
ADA, MMACHC, RBM4, F2, IGBP1, MAPKAP1, MYH9, HNRNPA1, NUFIP1, INTS8, GAMT, GRIA3, TIMM23, WLS, PTK2, SLC7A8, HLA-C, ALX3, FOXL2, CALB1, PRMT1, S100G, TERF2, CKAP5, TMOD1,
INSC, PRKX, ALX1, PTPN5, GABRG1, RPS6KA6, LINC00207, BCLAF1, CRKL, USF1, REPS2, G6PC3, KCNT1, DOCK8, ARF1, VPS29, NCK2, PKN1, PGD, PLCG1, CDR1, MCRS1, CTTN, RPS6KA5, SMARCA2,
CC2D1A, CD47, SHANK1, ARSA, FNBP1, GRPR, PPP2R5C, BASP1, RHOQ, STARD8, SOX3, KDM4A, ANO6, SHANK3, GLYATL1, RPL32, PSTPIP1, TSEN54, BSND, PRPS1L1, FANCM, SLC6A4, ALDH3A2, H4C6, H4C11,
H4C5, H4C12, H4C1, H4C4, H4C9, H4C3, H4C15, H4C2, H4C8, PEG10, H4C14, GABBR1, H4C13, H4C16, NYX, DLG4, SYNGAP1, DMTN, RAB1B, RAB40AL, BAIAP2, SBF1, PAK1, SP1, ABCD4,
NAA10, SRC, YIPF2, AIRE, UACA, STAU1, TMOD4, DCX, CLDN16, FMN1, TNMD, TFE3, ARFGEF2, ST7, DIAPH3, ARHGEF9, TARP, FANCI, UNC13B, GFI1, NRXN1, ATF4, CD81, RBBP5, ZMYM3,
EEF1A1P6, EFNA2, BCAP31, CHM, NF1, UBE3A, IVL, MSN, CDKL5, WNT3A, F12, GRK2, ABCD1, TSPAN1, RBM5, PSMA7, FSHR, ATP2B3, DIAPH2, IMMP2L, HTT, VPS72, RP2, CARS1, ALAS2,
NOP10, NCK1, LMNA, ECEL1, SMARCA4, SLC9A7, CD19, PTPN3, MPL, ITSN1, UNG, HCFC1, SRSF2, HOXB8, AFF3, EMD, CLCNKB, POLG, SPAST, EPHB2, ESX1, AGK, HOXB4, GZMK, SP7,
ADSL, MECOM, ARID1B, RCOR1, EFNB2, MSMB, SEMA3C, CAMK4, STXBP1, MYBPC1, ALX4, ARID1A, THRSP, BANF1, REST, SLCO4A1, YWHAE, ORM1, BBOX1, MID2, PAX3, PTPN13, VDAC1, PLD1, COL5A1,
KLF10, SMARCB1, RAB5A, PNP, AK1, PHEX, MAPK11, NHERF1, POU3F4, GJA1, CKM, EPHB4, GJB4, IFT122, DACH1, GNMT, GNPTAB, SEL1L, RAB1A, ASMT, SLC4A11, ARSL, KRT12, TFPI, BAD,
COX5A, TACSTD2, CHST6, LRPAP1, GNPAT, SSB, THRB, RAB8A, KRT86, EPHA2, CIB1, SERPINC1, KRT6A, KRT3, ALDOA, TOB1, VPS33B, GJB3, SGSH, UBIAD1, WIPF2, THPO, TRPV6, KAT2B, SRF,
COL7A1, MAP2K1, CD5, CD53, GATA1, RAC2, AMPH, ITGA2B, FERMT3, GCNT4, CCL19, TBX21, PAFAH1B1, KAT5, SHOX, SOX10, HSF1, KRT17, LAX1, EDN3, CXCR4, CARD11, GCNT1, IGF2R, KRT16,
IL2, TNC, RNASE2, MRPL58, EDA, CCL21, KRT10, RUNX1, ITM2B, MARK3, MARK2, CREBBP, KRT1, TMC6, BCAR1, LGALS7, FCER1A, CALB2, H2AC20, ITGB3, H2AC19, H2AC18, CXCL12, RAG2, CXCL13,
COL2A1, TADA1, LAMP3, IGHV4-34, ATP6V0A2, TFAP2A, ELANE, CTCF, HCN1, CD69, SAR1A, ATM, NLGN1, CNTLN, RFX1, LCK, NFAT5, POLR1D, RAP2B, FCGR2B, ARC, BLOC1S6, EDNRB, FGFR3, SUV39H1,
TAMALIN, ARF3, LY75, MLXIPL, CMAS, MSH2, WRN, MIR184, CNR1, CACNA1F, TBR1, NOS1, PPP1R12A, CNTN4, XPO1, RORC, ANOS1, ITK, GRIN2B, WWOX, ITGA2, MITF, FGFR2, COL1A2, DSCAM,
RAE1, CD3G, TAT, APPL1, NPAS2, ANXA4, KCNC1, PPP1R9B, GRIA4, G3BP1, TNS1, PAX6, ELAVL4, ADCY1, HCK, MAPK1, CRK, HCN2, FGR, NUMB, BGN, CPEB1, EEF1A2, GJB2, CCR4,
COIL, KHDRBS1, HLA-A, EEF2, CD24, LATS1, SAA1, TRIM32, MINK1, GATA3, SNORA29, STIM1, GRIK1, AURKAIP1, TGFBI, SYK, IGHV4-39, AGTR2, TSC2, SMN2, PARG, MBP, EGR1, H2AX, APP,
UBC, CD8B, DAD1, UHRF1, RUNX2, RPS27A, MARCHF7
